Organism: Homo sapiens
Source: DisGeNET, curated associations
Class: Pathologic Function

Associated genes (8):
- ADORA1 (adenosine A1 receptor): score 0.30; CTD; 1 papers
- CASP3 (caspase 3): score 0.30; CTD; 1 papers
- EDN1 (endothelin 1): score 0.30; CTD; 1 papers
- EDNRB (endothelin receptor type B): score 0.30; CTD; 1 papers
- NOS2 (nitric oxide synthase 2): score 0.30; CTD; 1 papers
- PPARG (peroxisome proliferator activated receptor gamma): score 0.30; CTD; 1 papers
- NTN1 (netrin 1): score 0.30; CTD; 1 papers
- UNC5B (unc-5 netrin receptor B): score 0.30; CTD; 1 papers

Disease: Subarachnoid Hemorrhage, Spontaneous
UMLS: C0472383
